# cfa-miR-28

Organism: Canis lupus familiaris
Source: miRDB v6.0
Method: targets predicted by MirTarget, scored from 50 to 100; a score above 80 is most likely real

Predicted targets, score 80 to 90 (20):
AAK1, ART3, CACNA1G, CTXN2, DUSP14, GOPC, HAUS2, HERC3, JRKL, MARCHF6, MTFR1, ORC2, RBMS1, RNF168, SLF2, SMC5, SMIM15, TPC3, UBXN7, VIM

Predicted targets, score 90 to 100 (6):
- HYCC2 (hyccin PI4KA lipid kinase complex subunit 2)
- NOAZFP (nucleolar atypical zinc finger)
- SOWAHC (sosondowah ankyrin repeat domain family member C)
- TMOD3 (tropomodulin 3)
- WASL (WASP like actin nucleation promoting factor)
- ZFP91 (ZFP91 zinc finger protein, atypical E3 ubiquitin ligase)

Transcript models since retired from RefSeq, score 80 or more (51):
XM_003433902, XM_005621310, XM_005621311, XM_005621312, XM_005624648, XM_005624650, XM_005624654, XM_005624656, XM_005624660, XM_005624663, XM_005624991, XM_005625443, XM_005630075, XM_005630076, XM_005630077, XM_005637629, XM_005639074, XM_005639075, XM_005639076, XM_005639668, XM_005640234, XM_005640238, XM_005640239, XM_005640516, XM_005641848,
XM_014109429, XM_014109602, XM_014110766, XM_014110767, XM_014110768, XM_014110769, XM_014110770, XM_014110934, XM_014110935, XM_014111039, XM_014111041, XM_014116641, XM_014116642, XM_014116643, XM_014116644, XM_014116645, XM_014116647, XM_014116648, XM_014116649, XM_014116677, XM_014116678, XM_014116679, XM_014116680, XM_540977, XM_843501,
XM_860703
